regulation of cell junction assembly
Homo sapiens, Harmonizome dataset GO Biological Process Annotations 2025

Any process that modulates the frequency, rate or extent of cell junction assembly. (Gene Ontology, GO_1901888)

Link: http://amigo.geneontology.org/amigo/term/GO:1901888
Set type: biological process
Association: gene-biological process associations from curated gene annotations
Measurement: association by literature curation

Genes (26):
- CRB3 (crumbs cell polarity complex component 3)
- MEF2C (myocyte enhancer factor 2C)
- PDLIM5 (PDZ and LIM domain 5)
- PRKCA (protein kinase C alpha)
- RAPGEF2 (Rap guanine nucleotide exchange factor 2)
- ROCK1 (Rho associated coiled-coil containing protein kinase 1)
- RAPGEF1 (Rap guanine nucleotide exchange factor 1)
- APLNR (apelin receptor)
- CLSTN3 (calsyntenin 3)
- SRGAP2C (SLIT-ROBO Rho GTPase activating protein 2C)
- FLOT1 (flotillin 1)
- SRGAP2B (SLIT-ROBO Rho GTPase activating protein 2B)
- RAP1A (RAP1A, member of RAS oncogene family)
- F11R (F11 receptor)
- RAP1B (RAP1B, member of RAS oncogene family)
- CHRNB2 (cholinergic receptor nicotinic beta 2 subunit)
- RAB17 (RAB17, member RAS oncogene family)
- SNAI2 (snail family transcriptional repressor 2)
- NLGN4X (neuroligin 4 X-linked)
- SETD5 (SET domain containing 5)
- SNAI1 (snail family transcriptional repressor 1)
- TJP1 (tight junction protein 1)
- ROCK2 (Rho associated coiled-coil containing protein kinase 2)
- PRKCH (protein kinase C eta)
- MYO1E (myosin IE)
- RAP2A (RAP2A, member of RAS oncogene family)
